# Circadian Rhythm

Organism: Homo sapiens
Source: Enrichr library PhenGenI Association 2021
Set type: genes mapped to variants associated with a trait
Resource: https://www.ncbi.nlm.nih.gov/gap/phegeni

Genes (121):
FBXL13 SEM1 SCN8A MPPED2 RASA4B C1orf54 PER2 HTR6 GATA4 MIR4660 SEC11C BICC1 ST13P9 NRG1-IT1 ZNF410 BCHE SACK1B ALG10B NOL4 PPM1L EEF1GP4 ASB1 AK5 EPHB1 MRPS36P2
ASAP1-IT1 RPL7P13 AGMAT ADCY8 LINC00208 CD248 CHD9 OACYLP SLC26A5 BARHL2 PLCL1 PHKA1P1 NRG1 ZCCHC2 IFT54 NBL1 MIR548BA LOC100630923 CA14 ROBO2 PHACTR1 FBXO34 ARHGAP15 MTRF1L LINC01550
TUBB4BP7 XKR6 NMD3 ALG10 LRRC17 GNAO1 CASC16 DENND1A SLITRK3 VAMP3 RPL23AP42 COQ10B RPL23P10 WDCP PPP1R3B PDE8B PATJ FAM185A ADAM20P3 NPL RSL24D1P7 IL1RAPL1 RNA5SP357 POU3F4 MEIS1
LSM12P1 RSL24D1P5 RNASEL RNA5SP228 RPRD2 CHCHD2P6 ERC2 LIN52 LOC101927400 RNA5SP358 BMAL1 MSRA ACYP2 RFTN2 PAICSP4 RASD1 PCMTD1P3 BLK LINC01107 HCRTR2 SPTSSB GRIA1 LINC02914 CLN5 GARIN3P1
TNRC6B TMEM151A RGS8 CPNE8 LINC01128 MARK2P10 AVPR1A RPL22P22 ALDH6A1 B3GALNT1 PDIA2 LINC01241 RPL17P6 FOXP1 TRC-ACA1-1 ANP32E TARS2 BOLL RGS16 EXD3 VIP
